Phenotype: eye pigment granule organization
Species: Danio rerio
Database: ZFIN single-gene phenotypes, by affected structure or process
Description: A process that is carried out at the cellular level which results in the assembly, arrangement of constituent parts, or disassembly of intracellular pigment storage granules in the eye.
Identifier: GO:0008057
Synonyms: eye pigment granule organisation
Parent terms: is a pigment granule organization
Aspect: biological process

Genes whose perturbation gives this phenotype (2):
- atp6ap1b (ATPase H+ transporting accessory protein 1b): (process quality) atp6ap1b<hi112Tg/hi112Tg> ZDB-PUB-081008-15
- atp6v0d1 (ATPase H+ transporting V0 subunit d1): (process quality) atp6v0d1<hi2188bTg/hi2188bTg> ZDB-PUB-081008-15
